Organism: Homo sapiens
Source: Gene Ontology annotations
Aspect: molecular function
Evidence codes: IBA biological aspect of ancestor; IEA electronic annotation; IPI physical interaction

Genes annotated directly (4):
- BBS1 (Bardet-Biedl syndrome 1): enables, IPI with SMO PMID:22228099; IBA
- PTCH1 (patched 1): enables, IPI with SMO PMID:11278759; IPI with SMO PMID:9811851; IBA; IEA
- PTCH2 (patched 2): enables, IPI with SMO PMID:9811851; IBA; IEA
- TMED2 (transmembrane p24 trafficking protein 2): enables, IEA

GO term: smoothened binding
Binding to a smoothened (smo) protein, which interacts with patched to transmit hedgehog signals.
Identifier: GO:0005119
Synonyms: smo binding
Parent terms: is a G protein-coupled receptor binding
